ciliary transition zone (GO:0035869)
Homo sapiens, miEAA, GO Annotations indirect mature

microRNAs (375):
hsa-miR-4784, hsa-miR-544a, hsa-miR-555, hsa-miR-19a-3p, hsa-miR-4709-3p, hsa-miR-380-5p, hsa-miR-513b-3p, hsa-miR-6871-3p, hsa-miR-548t-3p, hsa-miR-425-5p, hsa-let-7e-5p, hsa-miR-4493, hsa-miR-6744-3p, hsa-miR-412-3p, hsa-miR-520c-3p, hsa-miR-1301-3p, hsa-miR-17-5p, hsa-miR-3121-5p, hsa-miR-20a-5p, hsa-miR-27b-3p, hsa-miR-3180-5p, hsa-miR-302d-3p, hsa-miR-7856-5p, hsa-miR-3614-5p, hsa-miR-4276,
hsa-miR-16-1-3p, hsa-miR-873-3p, hsa-miR-6823-5p, hsa-miR-766-3p, hsa-miR-92a-3p, hsa-miR-298, hsa-miR-1321, hsa-miR-190a-3p, hsa-miR-6817-5p, hsa-miR-3148, hsa-miR-510-3p, hsa-miR-6830-5p, hsa-miR-616-3p, hsa-miR-4524a-3p, hsa-miR-592, hsa-miR-1266-5p, hsa-miR-373-5p, hsa-miR-511-3p, hsa-miR-1972, hsa-miR-4778-3p, hsa-miR-758-5p, hsa-miR-4701-5p, hsa-miR-5006-3p, hsa-miR-215-5p, hsa-miR-7850-5p,
hsa-miR-5590-3p, hsa-miR-6851-5p, hsa-miR-1260a, hsa-miR-383-5p, hsa-miR-564, hsa-miR-302a-3p, hsa-miR-6864-5p, hsa-miR-520d-3p, hsa-miR-3926, hsa-miR-3065-3p, hsa-miR-605-3p, hsa-miR-7977, hsa-miR-1252-3p, hsa-miR-616-5p, hsa-miR-500b-3p, hsa-miR-1264, hsa-miR-6754-3p, hsa-miR-6875-3p, hsa-miR-508-5p, hsa-miR-661, hsa-miR-203a-3p, hsa-miR-3977, hsa-miR-4697-3p, hsa-miR-5693, hsa-miR-25-3p,
hsa-miR-7111-5p, hsa-miR-8063, hsa-miR-4486, hsa-miR-129-5p, hsa-miR-708-5p, hsa-miR-1298-5p, hsa-miR-6126, hsa-miR-7160-5p, hsa-miR-3173-3p, hsa-miR-149-5p, hsa-miR-548aa, hsa-miR-22-3p, hsa-miR-4471, hsa-miR-1227-3p, hsa-miR-4432, hsa-miR-4755-5p, hsa-miR-377-3p, hsa-miR-3650, hsa-miR-3689d, hsa-miR-3606-3p, hsa-miR-6508-5p, hsa-miR-504-3p, hsa-miR-8069, hsa-miR-186-5p, hsa-miR-8067,
hsa-miR-4649-3p, hsa-miR-8054, hsa-miR-1-3p, hsa-miR-8059, hsa-miR-4480, hsa-miR-4762-5p, hsa-miR-7703, hsa-miR-548av-5p, hsa-miR-6840-3p, hsa-miR-1292-5p, hsa-miR-302b-3p, hsa-miR-3185, hsa-miR-371a-5p, hsa-miR-548n, hsa-miR-6747-3p, hsa-miR-4524b-3p, hsa-miR-28-3p, hsa-miR-520a-3p, hsa-miR-335-3p, hsa-miR-6895-5p, hsa-miR-320e, hsa-miR-4779, hsa-miR-6760-5p, hsa-miR-3124-3p, hsa-miR-3184-3p,
hsa-miR-130a-5p, hsa-miR-429, hsa-miR-4478, hsa-miR-23c, hsa-miR-5088-3p, hsa-miR-183-3p, hsa-miR-372-3p, hsa-miR-519b-3p, hsa-miR-4733-3p, hsa-miR-6807-3p, hsa-miR-23b-3p, hsa-miR-5196-5p, hsa-miR-144-3p, hsa-miR-5090, hsa-miR-6738-3p, hsa-miR-765, hsa-miR-5011-5p, hsa-miR-6729-5p, hsa-miR-93-5p, hsa-miR-335-5p, hsa-miR-654-5p, hsa-miR-939-3p, hsa-miR-20a-3p, hsa-miR-21-5p, hsa-miR-217-5p,
hsa-miR-98-5p, hsa-miR-563, hsa-miR-4793-5p, hsa-miR-4789-3p, hsa-miR-205-5p, hsa-miR-122-5p, hsa-miR-34b-3p, hsa-miR-6514-3p, hsa-miR-548ap-3p, hsa-miR-490-3p, hsa-miR-216b-5p, hsa-miR-548s, hsa-miR-4753-5p, hsa-miR-4775, hsa-miR-1910-3p, hsa-miR-6775-5p, hsa-miR-877-3p, hsa-miR-3064-3p, hsa-miR-1288-5p, hsa-miR-376c-3p, hsa-miR-3681-3p, hsa-miR-204-5p, hsa-miR-24-1-5p, hsa-miR-4435, hsa-miR-6499-3p,
hsa-miR-5196-3p, hsa-miR-384, hsa-miR-570-3p, hsa-miR-1260b, hsa-miR-24-2-5p, hsa-miR-671-3p, hsa-miR-4264, hsa-miR-3929, hsa-miR-382-5p, hsa-miR-6776-5p, hsa-miR-4781-3p, hsa-miR-5582-3p, hsa-miR-371b-5p, hsa-miR-4672, hsa-miR-4252, hsa-miR-32-3p, hsa-miR-4726-3p, hsa-miR-1229-3p, hsa-miR-3133, hsa-miR-508-3p, hsa-miR-597-5p, hsa-miR-340-5p, hsa-miR-4797-3p, hsa-miR-6720-5p, hsa-miR-3914,
hsa-miR-2053, hsa-miR-519d-3p, hsa-miR-4689, hsa-miR-200b-3p, hsa-miR-4769-3p, hsa-miR-1827, hsa-miR-221-3p, hsa-miR-124-3p, hsa-miR-449b-3p, hsa-miR-4635, hsa-miR-3150b-3p, hsa-miR-216a-3p, hsa-miR-6891-5p, hsa-miR-106b-5p, hsa-miR-8055, hsa-miR-4257, hsa-miR-211-5p, hsa-miR-29c-3p, hsa-miR-8087, hsa-miR-4797-5p, hsa-miR-623, hsa-miR-4481, hsa-miR-4722-3p, hsa-miR-6500-3p, hsa-miR-4739,
hsa-miR-1976, hsa-miR-520a-5p, hsa-miR-26b-5p, hsa-miR-486-3p, hsa-miR-526b-5p, hsa-miR-513a-5p, hsa-miR-766-5p, hsa-miR-6878-3p, hsa-miR-519c-3p, hsa-miR-9-5p, hsa-miR-4643, hsa-miR-143-5p, hsa-miR-574-5p, hsa-miR-3646, hsa-miR-3678-3p, hsa-miR-4512, hsa-miR-4760-3p, hsa-miR-513c-3p, hsa-miR-6849-3p, hsa-miR-4695-3p, hsa-miR-24-3p, hsa-miR-3919, hsa-miR-29a-3p, hsa-miR-873-5p, hsa-miR-6811-3p,
hsa-miR-371b-3p, hsa-miR-3664-3p, hsa-miR-608, hsa-miR-9500, hsa-miR-19b-3p, hsa-miR-541-3p, hsa-miR-8084, hsa-miR-6766-5p, hsa-miR-4284, hsa-miR-6768-5p, hsa-miR-223-3p, hsa-miR-583, hsa-miR-3121-3p, hsa-miR-6508-3p, hsa-miR-1911-3p, hsa-miR-561-5p, hsa-miR-548k, hsa-miR-1304-3p, hsa-miR-4726-5p, hsa-miR-4747-5p, hsa-miR-499a-5p, hsa-miR-6837-3p, hsa-miR-6730-3p, hsa-miR-6876-5p, hsa-miR-501-5p,
hsa-miR-15a-3p, hsa-miR-5704, hsa-miR-6760-3p, hsa-miR-3187-3p, hsa-miR-4329, hsa-miR-520f-3p, hsa-miR-142-5p, hsa-miR-466, hsa-miR-1277-5p, hsa-miR-200c-3p, hsa-miR-6867-5p, hsa-miR-4772-5p, hsa-miR-676-5p, hsa-miR-4452, hsa-miR-6782-5p, hsa-miR-4745-5p, hsa-miR-192-5p, hsa-miR-665, hsa-miR-525-5p, hsa-miR-588, hsa-miR-4649-5p, hsa-miR-5698, hsa-miR-4727-5p, hsa-miR-6861-5p, hsa-miR-4756-5p,
hsa-miR-650, hsa-miR-652-3p, hsa-miR-3672, hsa-miR-519a-3p, hsa-miR-6884-5p, hsa-miR-432-5p, hsa-miR-4533, hsa-miR-4311, hsa-miR-6858-5p, hsa-miR-610, hsa-miR-372-5p, hsa-miR-8080, hsa-miR-4279, hsa-miR-6847-3p, hsa-miR-3162-5p, hsa-miR-517c-3p, hsa-miR-5001-3p, hsa-miR-4651, hsa-miR-302e, hsa-miR-6727-3p, hsa-miR-5007-3p, hsa-miR-3198, hsa-miR-4463, hsa-miR-1279, hsa-miR-23a-3p,
hsa-miR-302c-3p, hsa-miR-3156-3p, hsa-miR-6512-3p, hsa-miR-6134, hsa-miR-5701, hsa-miR-127-5p, hsa-miR-20b-5p, hsa-miR-4309, hsa-miR-6511a-5p, hsa-miR-383-3p, hsa-miR-3612, hsa-miR-520b-3p, hsa-miR-197-3p, hsa-miR-6864-3p, hsa-miR-33a-5p, hsa-miR-6515-5p, hsa-miR-520e-3p, hsa-miR-128-3p, hsa-miR-4793-3p, hsa-miR-4518, hsa-miR-4717-5p, hsa-miR-3613-3p, hsa-miR-6807-5p, hsa-miR-4757-5p, hsa-miR-1248,
hsa-miR-2467-3p, hsa-miR-6832-5p, hsa-miR-214-5p, hsa-miR-4640-5p, hsa-miR-485-5p, hsa-miR-4317, hsa-miR-3927-5p, hsa-miR-411-5p, hsa-miR-4695-5p, hsa-miR-4476, hsa-miR-29b-3p, hsa-miR-6756-5p, hsa-miR-194-3p, hsa-miR-188-3p, hsa-miR-1208, hsa-miR-27a-3p, hsa-miR-4743-5p, hsa-miR-373-3p, hsa-miR-6721-5p, hsa-miR-375-3p, hsa-miR-4443, hsa-miR-513a-3p, hsa-miR-103a-2-5p, hsa-miR-3685, hsa-miR-4715-3p
